Organism: Caenorhabditis elegans
Source: Alliance of Genome Resources disease annotations
Evidence codes: IEA electronic annotation

Associated genes (1):
- disl-2 (DIS3-like exonuclease 2): implicated via orthology, IEA based on DIS3L2 (Hsa), Dis3l2 (Dme), Dis3l2 (Mmu)

Disease: Perlman syndrome
A syndrome characterized by polyhydramnios with neonatal macrosomia, nephromegaly, distinctive facial appearance, renal dysplasia, nephroblastomatosis, and predisposition to Wilms tumor. It shows similarities to Beckwith-Wiedemann syndrome.
Identifier: DOID:0060476
Synonyms: DIS3L2-RELATED CONDITION; nephroblastomatosis, fetal ascites, macrosomia and Wilms tumor; nephroblastomatosis - fetal ascites - macrosomia - Wilms tumor; PRLMNS; renal hamartomas, nephroblastomatosis, and fetal gigantism
Parent terms: is a nephroblastoma; is a syndrome; is a Fetal Macrosomia
